Set: GOBP_NEGATIVE_REGULATION_OF_PROTEOLYSIS
Species: Homo sapiens
Database: MSigDB 2026.2.Hs, GO biological process
Description: negative regulation of proteolysis
Exact source: GO:0045861

Members (60):
- ACP4 (acid phosphatase 4)
- AKT1 (AKT serine/threonine kinase 1)
- BAG6 (BAG cochaperone 6)
- CDK5 (cyclin dependent kinase 5)
- CHAC1 (ChaC glutathione specific gamma-glutamylcyclotransferase 1)
- CLN3 (CLN3 lysosomal/endosomal transmembrane protein, battenin)
- CLN8 (CLN8 transmembrane ER and ERGIC protein)
- CR1 (complement C3b/C4b receptor 1 (Knops blood group))
- CRB2 (crumbs cell polarity complex component 2)
- CST3 (cystatin C)
- CST4 (cystatin S)
- CSTA (cystatin A)
- CSTB (cystatin B)
- CTSZ (cathepsin Z)
- DNAJC1 (DnaJ heat shock protein family (Hsp40) member C1)
- ECM1 (extracellular matrix protein 1)
- EPPIN (epididymal peptidase inhibitor)
- F2 (coagulation factor II, thrombin)
- FETUB (fetuin B)
- FURIN (furin, paired basic amino acid cleaving enzyme)
- GAS1 (growth arrest specific 1)
- HDAC6 (histone deacetylase 6)
- IDE (insulin degrading enzyme)
- IL10 (interleukin 10)
- KNG1 (kininogen 1)
- LRRK2 (leucine rich repeat kinase 2)
- MAGEA3 (MAGE family member A3)
- MDM2 (MDM2 proto-oncogene)
- MIR126 (microRNA 126)
- MIR152 (microRNA 152)
- MMP2 (matrix metallopeptidase 2)
- NLRP7 (NLR family pyrin domain containing 7)
- NR1H3 (nuclear receptor subfamily 1 group H member 3)
- PLAT (plasminogen activator, tissue type)
- PLAU (plasminogen activator, urokinase)
- PRNP (prion protein (Kanno blood group))
- PTPN3 (protein tyrosine phosphatase non-receptor type 3)
- ROCK1 (Rho associated coiled-coil containing protein kinase 1)
- SERPINB1 (serpin family B member 1)
- SERPINB13 (serpin family B member 13)
- SERPINB8 (serpin family B member 8)
- SERPINE1 (serpin family E member 1)
- SERPINE2 (serpin family E member 2)
- SERPINF2 (serpin family F member 2)
- SNX12 (sorting nexin 12)
- SPINK14 (serine peptidase inhibitor Kazal type 14 (putative))
- SPINK6 (serine peptidase inhibitor Kazal type 6)
- SPINK7 (serine peptidase inhibitor Kazal type 7)
- SPINK9 (serine peptidase inhibitor Kazal type 9)
- SPOCK3 (SPARC (osteonectin), cwcv and kazal like domains proteoglycan 3)
- THBS1 (thrombospondin 1)
- TIMP1 (TIMP metallopeptidase inhibitor 1)
- TIMP2 (TIMP metallopeptidase inhibitor 2)
- TIMP3 (TIMP metallopeptidase inhibitor 3)
- TIMP4 (TIMP metallopeptidase inhibitor 4)
- TM4SF20 (transmembrane 4 L six family member 20)
- TMEM98 (transmembrane protein 98)
- UBXN2A (UBX domain protein 2A)
- USP17L2 (ubiquitin specific peptidase 17 like family member 2)
- VTN (vitronectin)
